GO term: monoacylglycerol catabolic process
Species: Xenopus tropicalis
Database: Gene Ontology annotations
Description: The chemical reactions and pathways resulting in the breakdown of monoacylglycerol, any ester of glycerol in which any one of its hydroxyl groups has been acylated with a fatty acid, the other being non-esterified.
Identifier: GO:0052651
Synonyms: monoacylglycerol breakdown; monoacylglycerol catabolism; monoacylglycerol degradation
Parent terms: is a monoacylglycerol metabolic process; is a acylglycerol catabolic process
Aspect: biological process
Evidence codes: IBA biological aspect of ancestor; ISS sequence or structural similarity

Genes annotated directly (3):
- abhd12 (abhydrolase domain containing 12): acts upstream of or within, ISS | involved in, IBA
- abhd16a (abhydrolase domain containing 16A): involved in, IBA
- abhd12b (abhydrolase domain containing 12B): involved in, IBA
